PRKCQ-AS1 (PRKCQ antisense RNA 1)
Homo sapiens, LncTarD

Positively regulated targets (1):
- YBX1 (Y-box binding protein 1): Colorectal cancer, ceRNA(miR-1287-5p), cell proliferation(+);cell migration(+); PMID 32619070
